gga-miR-6561-5p
Gallus gallus, miRDB v6.0

Method: targets predicted by MirTarget, scored from 50 to 100; a score above 80 is most likely real

Predicted targets, score 80 to 90 (119):
ADAMTS6 ADGRB1 AGBL1 ALS2 ANTXR2 APIP ARHGAP24 ARID4B ATRN BANP BEND4 BLOC1S2 BMP2K BMPR2 C1orf53 CBP2C1 CBX7 CCDC80 CHIC1 COG2 COL2A1 COL4A3 CPA6 CPEB4 CYP51A1
DHRS12 DLL4 E2F4 EIF2AK1 EML4 ERGIC1 EVA1A FAM167A FAT1 FBXW11 FKTN FLRT2 FOS GALNT1 GLI2 GOLPH3 GRIA2 GUCY1A2 HECA HGF HMGCS1 ICMT IGDCC3 INPP5E INSYN2B
IPMK IQCE IVNS1ABP KCNA6 KCNJ6 KCNK9 KDM5A KLHL21 KLHL31 LAMA1 LARP7 LHX8 LIFR LOC415664 MAT1A MCCC1 MCCC2L MIB2 MIDEAS MTG2 MVB12B NCKAP5 NEO1 PAG1 PCDHGC3
PEX16 PITPNC1 PLEKHH2 PPM1L PRDX1 PRKX PRMT1 PRTG RAD51B RPP40 RPRD1B RPS6KB1 RTN4RL1 SACK1F SCIN SDC1 SETBP1 SHISA9 SLBP SLC8A1 SLIT3 SMTNL2 SPAG6 STOM SYT12
TAFA2 TASP1 TBC1D15 TBX19 THAP12 TNFAIP1 TNFSF10 TOR1A TOR1BL TPP2 TPRA1 TRAF3 UCHL5 UMAD1 VSNL1 WDR86 XDH ZNF148 ZSWIM5

Predicted targets, score 90 to 100 (53):
ADSS2, BAG1, BCL11A, CBX8, CDK6, CFAP43, CHM, CLEC16A, CNGA1, CNIH1, CNOT2, CRB1, DCDC2, DNAJB9, DPP9, EIF1AX, FAM78B, FGD6, FGF20, FIGN, GPD1L2, GRHL2, GSK3A, HERC2, HHIP,
HID1, HLF, HOXD13, MCC, MED1, ONECUT1, ONECUT2, PCTP, PLCL1, PPP2R5D, PRR14L, PYROXD1, RAB1B, RASA2, RIMS4, RPRD1A, SALL4, SLC2A12, SNAP91, SON, SYT14, TANC2, TMEM213, TSHZ2, UBE2V1,
UNC5D, ZMIZ1, ZZZ3

Transcript models since retired from RefSeq, score 80 or more (140):
- XM_003640519
- XM_003641670
- XM_004935338
- XM_004935357
- XM_004935478
- XM_004935990
- XM_004939933
- XM_004939934
- XM_004940072
- XM_004941111
- XM_004941112
- XM_004942633
- XM_004944962
- XM_004945308
- XM_004945922
- XM_004945923
- XM_004949276
- XM_004949879
- XM_015275946
- XM_015276489
- XM_015276490
- XM_015276493
- XM_015277410
- XM_015277642
- XM_015277643
- XM_015277644
- XM_015277645
- XM_015277647
- XM_015277711
- XM_015277834
- XM_015278187
- XM_015279053
- XM_015279761
- XM_015279978
- XM_015281392
- XM_015281665
- XM_015282688
- XM_015282745
- XM_015282854
- XM_015283221
- XM_015283222
- XM_015283223
- XM_015283224
- XM_015283225
- XM_015283226
- XM_015283228
- XM_015283349
- XM_015283435
- XM_015283438
- XM_015283439
- XM_015283441
- XM_015283442
- XM_015283443
- XM_015283444
- XM_015283445
- XM_015283446
- XM_015283447
- XM_015283448
- XM_015283449
- XM_015283450
- XM_015283642
- XM_015283741
- XM_015283742
- XM_015283854
- XM_015283857
- XM_015283859
- XM_015283860
- XM_015283953
- XM_015284639
- XM_015284640
- XM_015284641
- XM_015284642
- XM_015284643
- XM_015284644
- XM_015284645
- XM_015284647
- XM_015284649
- XM_015284650
- XM_015284651
- XM_015284652
- XM_015284653
- XM_015284654
- XM_015284655
- XM_015284656
- XM_015284658
- XM_015284659
- XM_015284660
- XM_015284661
- XM_015285552
- XM_015285561
- XM_015285562
- XM_015285563
- XM_015285564
- XM_015286157
- XM_015287818
- XM_015287823
- XM_015288288
- XM_015288290
- XM_015288419
- XM_015288715
- XM_015288716
- XM_015288813
- XM_015289064
- XM_015289787
- XM_015289934
- XM_015289935
- XM_015289967
- XM_015290373
- XM_015290427
- XM_015290428
- XM_015290433
- XM_015290641
- XM_015292561
- XM_015292562
- XM_015292563
- XM_015292564
- XM_015292565
- XM_015292566
- XM_015293057
- XM_015293582
- XM_015293586
- XM_015293944
- XM_015295658
- XM_015295800
- XM_015296211
- XM_015296239
- XM_015296314
- XM_015296867
- XM_015298029
- XM_015298031
- XM_015298360
- XM_015299236
- XM_015300200
- XM_415449
- XM_415932
- XM_416661
- XM_420680
- XM_424470
- XM_424885
- XM_429413
